Organism: Homo sapiens
Source: Harmonizome dataset GO Biological Process Annotations
Set type: biological process
Association: gene-biological process associations from curated gene annotations
Measurement: association by literature curation

Genes (15):
- GRXCR1 (glutaredoxin and cysteine rich domain containing 1)
- CUX1 (cut like homeobox 1)
- USH1C (USH1 protein network component harmonin)
- USH2A (usherin)
- FGFR3 (fibroblast growth factor receptor 3)
- GSDME (gasdermin E)
- MYO6 (myosin VI)
- POU4F3 (POU class 4 homeobox 3)
- USH1G (USH1 protein network component sans)
- BMP4 (bone morphogenetic protein 4)
- FGF20 (fibroblast growth factor 20)
- HES5 (hes family bHLH transcription factor 5)
- JAG1 (jagged canonical Notch ligand 1)
- MCOLN3 (mucolipin TRP cation channel 3)
- GFI1 (growth factor independent 1 transcriptional repressor)

Gene list: inner ear receptor cell differentiation
The process in which relatively unspecialized cells, acquire specialized structural and/or functional features of inner ear receptor cells. Inner ear receptor cells are mechanorecptors found in the inner ear responsible for transducing signals involved in balance and sensory perception of sound. (Gene Ontology, GO_0060113)
Link: http://amigo.geneontology.org/amigo/term/GO:0060113
